Transcription factor: ZNF420 (zinc finger protein 420)
Species: Homo sapiens
Database: ChEA3 tissue library, fibroblast
Content: genes co-expressed with the factor in samples of this tissue

Co-expressed genes (300):
RP11-288C17.3, BECN2, RP11-707M1.1, ATP6V0E1P2, CYP26C1, C17orf78, CTD-2138O14.1, RP11-1109M24.7, AC002984.2, CARD17P, RP11-330C7.3, RP4-614C10.4, FCF1P1, RPL21P24, RP11-113A11.3, RP11-624D20.1, RP11-156F23.2, VDAC2P1, GNG10P1, OR52H1, LYSMD3, RPS15AP1, SLC9B1P1, NLRP10, AC004074.4,
EXOC2, ZNF286A, HAL, RPS10P2, COX5BP2, RP11-146B14.1, ZSCAN5B, JTBP1, ASB9P1, RP11-18B3.3, AC008065.1, KARS1P2, AL590762.7, RP11-1084J3.1, CEACAM21, PIWIL3, AC097463.1, RP11-801G16.2, POM121L10P, ZC3H10, KLHL28, RPL31P47, AC005229.5, RGS9BP, VAV3,
GOLGA8Q, OR4X2, IFIT6P, RPSAP64, RWDD2A, MS4A5, UBQLNL, RPL12P7, BTLA, GLULP6, RP4-777G9.1, RP11-134K13.2, RPL7P7, MCOLN3, LPGAT1, HMGN2P28, AEBP2, RP11-486M3.2, CCDC150P1, CTD-2325K12.1, WDR93, DCUN1D4, RSL24D1P3, CSNK1A1, RP5-1000K24.2,
CAMK2D, TSNAXIP1, SLC22A2, ZNF227, SRIP3, UBR2, SGPP2, EYA3, CHP1, WDR35, DLD, AL365181.1, VPS33A, CEACAM4, EXOSC7, IQCF1, ZNF761, PRPF39, FAM197Y6, HMGB3P27, MTND1P27, RP11-119F7.3, AC068491.3, RP11-729L2.2, RP11-136H13.2,
RUNX1T1, MPL, RPL17P17, TPTE2P3, SAR1B, EIF2S3, RP11-362F19.2, RP11-111F16.2, RP11-344P13.3, CHN1, NAA25, RPL21P4, RP11-445O16.2, LSP1P3, ANKRD20A8P, BTBD10, UTP15, RANBP17, CNBD2, OR2H2, PLEKHS1, RNFT1P2, CTC-209L16.1, TTC41P, RP1-161C16.1,
ZNF77, RPL7AP56, TERF1P3, MTPAP, MARCKS, MOSPD2, RP11-64K7.1, RBMS3, PPIAP27, ATP5MC1P7, H3P41, CCDC54, MARCHF10, RPL35AP32, AK9, FTH1P25, CTD-3236F5.1, ZNF880, TTC21B, RP11-137L10.5, FBXO6, NBPF17P, RNF217, CTTN, RP11-793H13.12,
SFTPB, RP3-449O17.1, GS1-124K5.9, AC011295.1, RPL15, MIER1, FUT6, C1DP5, KLRB1, GTF2H1, RP11-364P2.2, RP11-80F22.8, RP11-296C13.1, SH2D1A, USF3, VN1R70P, RPSAP22, STAC, EIF4E, SPEF2, RP13-492C18.2, HDAC8, RP1-69B13.2, SLC39A11, OR51B2,
SPMIP7, NLRP9P1, ANKRD20A3P, TAF9BP1, OR11J5P, OR52P1, RP11-68D16.1, SOX5P1, PRAMEF32P, PRELID3BP1, KLF7P1, RP11-10F11.2, RP11-204E4.4, OR5H6, RP11-529P9.1, IGKV1OR1-1, CTD-2192J16.20, RP11-211N8.6, OR2J1, TRBV5-7, RP11-101E19.7, POU6F2, NPPA, OR11G2, PAICSP6,
PHB1P1, DDX39AP1, CDY15P, GJA8, RP11-51I5.1, NMNAT1P1, PRAMEF29P, OR52K1, ZNF847P, IGHV3-79, RP11-169D4.3, RP11-134L4.2, TMEM202, CYP2C44, OR4B2P, OR2U1P, TRIM51DP, RP11-588F10.1, AC005794.1, RP11-20E23.1, RP11-308N19.5, RARRES2P6, AC073091.2, CTD-2593A12.2, RP11-169K19.1,
RP11-511P7.4, IGHVIII-26-1, RP11-928F19.3, IGHV3-63, OR1E3, LEUTX, RP11-43A1.1, NOS2P1, DPPA5P1, IGHVIII-76-1, RP11-632K21.6, AC005033.6, VN1R8P, GAPDHP16, ANKRD62P1, RPS28P8, IFNA14, VN1R74P, CD1A, LYZL4, RP1-73A14.2, RP11-520H14.1, HMGB3P16, VN1R7P, RP1-139D8.6,
FXYD6P2, RP11-652G5.1, PGAM1P13, TMPRSS13, OR5AP2, AGGF1P9, OR13D1, RP11-179H18.8, VN2R10P, MTCO1P54, AC144838.3, CSF2RBP1, RP11-428I12.1, RP11-336N8.1, AC007322.1, RP11-40H19.1, RP11-436P7.1, GCNT1P4, C12orf42, VENTXP3, TBC1D3P3, CARMIL1, RP11-643N23.1, AC092162.2, RP11-269M20.2,
PSMC1P6, PRY, RAB28P4, PRY2, WFDC9, ZDHHC20P2, RP11-536C10.17, TMEM225, ABCC13, GIMAP3P, NCSTNP1, FFAR3, OOSP1, NTF6B, RNASEH1P2, RP11-701B6.1, DIPK2A, EIF4EP2, RP11-460E7.9, RP11-547L9.1, RP11-80F22.16, TOMM20P3, RPS24P1, RP11-553L6.3, OR4A14P
